PD000450
Homo sapiens, Probes & Drugs

Targets (4):
- CYP3A4 (cytochrome P450 family 3 subfamily A member 4): biochemical pActivity 4.4
- GLA (galactosidase alpha): biochemical pActivity 6.1
- KMT2A (lysine methyltransferase 2A): biochemical pActivity 4.75
- MEN1 (menin 1): biochemical pActivity 4.75
